Organism: Homo sapiens
Source: Human Phenotype Ontology gene annotations

Genes with this phenotype in their diseases (38):
- ADGRV1 (adhesion G protein-coupled receptor V1): Usher syndrome type 2 (ORPHA:231178, very rare)
- ALMS1 (ALMS1 centrosome and basal body associated protein): Alström syndrome (ORPHA:64, occasional)
- ARSG (arylsulfatase G): Usher syndrome type 3 (ORPHA:231183, occasional)
- ATXN3 (ataxin 3): Machado-Joseph disease type 3 (ORPHA:276244, occasional); Machado-Joseph disease type 2 (ORPHA:276241, occasional); Machado-Joseph disease type 1 (ORPHA:276238, occasional)
- CACNA1A (calcium voltage-gated channel subunit alpha1 A): episodic ataxia type 2 (OMIM:108500)
- CDH23 (cadherin related 23): Usher syndrome type 1D (OMIM:601067); Usher syndrome type 1 (ORPHA:231169, frequent)
- CEP78 (centrosomal protein 78): Usher syndrome type 3 (ORPHA:231183, occasional)
- CIB2 (calcium and integrin binding family member 2): autosomal recessive nonsyndromic hearing loss 48 (OMIM:609439)
- CLIC5 (CLIC family member 5): autosomal recessive nonsyndromic hearing loss 103 (OMIM:616042, 2/2)
- CLRN1 (clarin 1): Usher syndrome type 3 (ORPHA:231183, occasional); Usher syndrome type 3A (OMIM:276902, 1/2)
- COCH (cochlin): hearing loss, autosomal recessive 110 (OMIM:618094, 1/2)
- ESPN (espin): Usher syndrome, type 1M (OMIM:618632, 5/5); Usher syndrome type 1 (ORPHA:231169, frequent)
- FOXI1 (forkhead box I1): Pendred syndrome (OMIM:274600)
- GJB2 (gap junction protein beta 2): autosomal recessive nonsyndromic hearing loss 1A (OMIM:220290, occasional)
- GJB3 (gap junction protein beta 3): autosomal recessive nonsyndromic hearing loss 1A (OMIM:220290, occasional)
- GJB6 (gap junction protein beta 6): autosomal recessive nonsyndromic hearing loss 1B (OMIM:612645, occasional); autosomal recessive nonsyndromic hearing loss 1A (OMIM:220290, occasional)
- HARS1 (histidyl-tRNA synthetase 1): Usher syndrome type 3 (ORPHA:231183, occasional)
- JAG1 (jagged canonical Notch ligand 1): Deafness, Congenital Heart Defects, and Posterior Embryotoxon (OMIM:617992, 2/7)
- KCNJ10 (potassium inwardly rectifying channel subfamily J member 10): Pendred syndrome (OMIM:274600)
- MT-TS2 (mitochondrially encoded tRNA serine 2 (AGU/C)): Usher syndrome type 3 (ORPHA:231183, occasional)
- MYO6 (myosin VI): autosomal recessive nonsyndromic hearing loss 37 (OMIM:607821, 1/6)
- MYO7A (myosin VIIA): Usher syndrome type 2 (ORPHA:231178, very rare); Usher syndrome type 1 (ORPHA:231169, frequent); autosomal dominant nonsyndromic hearing loss 11 (OMIM:601317); 1 more
- NARS2 (asparaginyl-tRNA synthetase 2, mitochondrial): hearing loss, autosomal recessive 94 (OMIM:618434, very rare)
- PCDH15 (protocadherin related 15): Usher syndrome type 1D (OMIM:601067); Usher syndrome type 1 (ORPHA:231169, frequent); Usher syndrome type 1F (OMIM:602083, 7/8)
- PDZD7 (PDZ domain containing 7): Usher syndrome type 2 (ORPHA:231178, very rare)
- POLG (DNA polymerase gamma, catalytic subunit): Sensory ataxic neuropathy-dysarthria-ophthalmoparesis syndrome (ORPHA:70595, frequent); sensory ataxic neuropathy, dysarthria, and ophthalmoparesis (OMIM:607459, 1/7)
- PSAP (prosaposin): Atypical Gaucher disease due to saposin C deficiency (ORPHA:309252, occasional)
- PTPRQ (protein tyrosine phosphatase receptor type Q): autosomal recessive nonsyndromic hearing loss 84A (OMIM:613391)
- SLC26A4 (solute carrier family 26 member 4): Pendred syndrome (OMIM:274600)
- SLC39A14 (solute carrier family 39 member 14): hyperostosis cranialis interna (OMIM:144755, 10/13)
- SOX6 (SRY-box transcription factor 6): Tolchin-Le Caignec syndrome (OMIM:618971, 1/19)
- TIMM8A (translocase of inner mitochondrial membrane 8A): Mohr-Tranebjaerg syndrome (ORPHA:52368, frequent)
- TMEM132E (transmembrane protein 132E): hearing loss, autosomal recessive 99 (OMIM:618481, 2/2)
- TWNK (twinkle mtDNA helicase): Sensory ataxic neuropathy-dysarthria-ophthalmoparesis syndrome (ORPHA:70595, frequent); sensory ataxic neuropathy, dysarthria, and ophthalmoparesis (OMIM:607459, 1/7)
- USH1C (USH1 protein network component harmonin): Usher syndrome type 1 (ORPHA:231169, frequent)
- USH1G (USH1 protein network component sans): Usher syndrome type 1G (OMIM:606943); Usher syndrome type 1 (ORPHA:231169, frequent)
- USH2A (usherin): Usher syndrome type 2 (ORPHA:231178, very rare)
- WHRN (whirlin): Usher syndrome type 2 (ORPHA:231178, very rare)

Genes in whose patients this phenotype was looked for and not seen (34):
- LRTOMT (leucine rich transmembrane and O-methyltransferase domain containing): autosomal recessive nonsyndromic hearing loss 63 (OMIM:611451, 0/4)
- MCM2 (minichromosome maintenance complex component 2): autosomal dominant nonsyndromic hearing loss 70 (OMIM:616968, 0/8)
- RIPOR2 (RHO family interacting cell polarization regulator 2): autosomal recessive nonsyndromic hearing loss 104 (OMIM:616515, 0/6)
- GAS2 (growth arrest specific 2): hearing loss, autosomal recessive 125 (OMIM:620877, 0/3)
- CD164 (CD164 molecule): autosomal dominant nonsyndromic hearing loss 66 (OMIM:616969, 0/11)
- CDH23 : autosomal recessive nonsyndromic hearing loss 12 (OMIM:601386, 0/6)
- STRC (stereocilin): Deafness-Infertility Syndrome (OMIM:611102, 0/10)
- ARSG : Usher syndrome, type 4 (OMIM:618144, 0/5)
- PKHD1L1 (PKHD1 like 1): autosomal recessive nonsyndromic hearing loss 124 (OMIM:620794, 0/1)
- PDE1C (phosphodiesterase 1C): hearing loss, autosomal dominant 74 (OMIM:618140, 0/28)
- PPIP5K2 (diphosphoinositol pentakisphosphate kinase 2): hearing loss, autosomal recessive 100 (OMIM:618422, 0/12)
- TMC1 (transmembrane channel like 1): autosomal recessive nonsyndromic hearing loss 7 (OMIM:600974, 0/31)
- GRXCR2 (glutaredoxin and cysteine rich domain containing 2): autosomal recessive nonsyndromic hearing loss 101 (OMIM:615837, 0/3)
- STX4 (syntaxin 4): hearing loss, autosomal recessive 123 (OMIM:620745, 0/8)
- SCD5 (stearoyl-CoA desaturase 5): hearing loss, autosomal dominant 79 (OMIM:619086, 0/19)
- CATSPER2 (cation channel sperm associated 2): Deafness-Infertility Syndrome (OMIM:611102, 0/10)
- SLC17A8 (solute carrier family 17 member 8): autosomal dominant nonsyndromic hearing loss 25 (OMIM:605583, 0/23)
- LOXHD1 (lipoxygenase homology PLAT domains 1): autosomal recessive nonsyndromic hearing loss 77 (OMIM:613079, 0/7)
- LHFPL5 (LHFPL tetraspan subfamily member 5): autosomal recessive nonsyndromic hearing loss 67 (OMIM:610265, 0/13)
- PNPT1 (polyribonucleotide nucleotidyltransferase 1): autosomal recessive nonsyndromic hearing loss 70 (OMIM:614934, 0/3)
- DMXL2 (Dmx like 2): hearing loss, autosomal dominant 71 (OMIM:617605, 0/11)
- CRYM (crystallin mu): autosomal dominant nonsyndromic hearing loss 40 (OMIM:616357, 0/3)
- THOC1 (THO complex subunit 1): autosomal dominant nonsyndromic deafness 86 (OMIM:620280, 0/15)
- CLRN2 (clarin 2): hearing loss, autosomal recessive 117 (OMIM:619174, 0/3)
- GRXCR1 (glutaredoxin and cysteine rich domain containing 1): autosomal recessive nonsyndromic hearing loss 25 (OMIM:613285, 0/4)
- GIPC3 (GIPC PDZ domain containing family member 3): autosomal recessive nonsyndromic hearing loss 15 (OMIM:601869, 0/17)
- ELMOD3 (ELMO domain containing 3): autosomal dominant nonsyndromic deafness 81 (OMIM:619500, 0/9)
- PLS1 (plastin 1): hearing loss, autosomal dominant 76 (OMIM:618787, 0/4)
- WHRN : Usher syndrome type 2D (OMIM:611383, 0/2)
- TNC (tenascin C): autosomal dominant nonsyndromic hearing loss 56 (OMIM:615629, 0/11)
- CCDC50 (coiled-coil domain containing 50): autosomal dominant nonsyndromic hearing loss 44 (OMIM:607453, 0/18)
- TBC1D24 (TBC1 domain family member 24): autosomal dominant nonsyndromic hearing loss 65 (OMIM:616044, 0/9)
- PDZD7 : hearing loss, autosomal recessive 57 (OMIM:618003, 0/3)
- CEACAM16 (CEA cell adhesion molecule 16, tectorial membrane component): hearing loss, autosomal recessive 113 (OMIM:618410, 0/7); autosomal dominant nonsyndromic hearing loss 4B (OMIM:614614, 0/10)

Further genes annotated to more specific terms (157):
ABCC9, ADA2, AIP, ATP1A2, ATP6V1B1, BCOR, BRAF, BRPF1, C4A, CACNA1G, CACNB4, CALM1, CALR, CCND1, CCR1, CHD2, CLCNKB, CMPK2, CNNM2, CTNNB1, CUX2, DBH, DKK1, DLST, DNM1,
DNMT3A, EMD, EPAS1, EPOR, ERAP1, FAS, FDXR, FGF14, FH, FIP1L1, FLI1, FXN, GABRB3, GATA2, GATA4, GATA5, GATA6, GCDH, GCGR, GJA5, GLA, GYG1, HLA-B, HLA-DRB1, IFNGR1,
IL10, IL12A, IL12A-AS1, IL12B, IL23R, IRF2BP2, JAK2, JAM2, JUP, KARS1, KCNA1, KCNA5, KCNE1, KCNE2, KCNJ2, KCNJ3, KCNJ5, KCNQ1, KCNQ2, KIF1B, KLRC4, LAMB1, LRP4, MAPK10, MAU2,
MAX, MDH2, MED12, MEFV, MEN1, MLX, MPL, MVK, MYD88, MYL2, MYL4, MYORG, NAA60, NABP1, NAGA, NF1, NF2, NKX2-5, NKX2-6, NOP56, NOTCH3, NPM1, NPPA, NR0B1, NUMA1,
NUP155, OTOG, OTOGL, P4HA2, PDGFB, PDGFRB, PITX2, PML, PRKAR1A, PRRT2, PTPN22, RARA, RET, RFC1, RFC4, RNF170, RRP12, RYR1, SCN1A, SCN1B, SCN2A, SCN2B, SCN3B, SCN4B, SCN5A,
SDHA, SDHAF2, SDHB, SDHC, SDHD, SETD5, SH2B3, SLC12A3, SLC1A3, SLC20A2, SLC25A11, SLC9A1, SRPK3, STAT3, STAT4, STAT5B, SUFU, TBL1XR1, TET2, THPO, TLR4, TMEM127, TNFRSF1A, TP53, TPK1,
TRPM4, TTN, UBAC2, VHL, VSX1, XPR1, ZBTB16

Phenotype: Abnormal vestibular function
An abnormality of the functioning of the vestibular apparatus.
Identifier: HP:0001751
Synonyms: Impaired vestibular function; Interictal vestibular dysfunction; Vestibular function defect
Parent terms: is a Functional abnormality of the inner ear
Child terms with annotated genes: Vestibular hyporeflexia (10); Vertigo (155); Abnormal vestibulo-ocular reflex (10)
